Lung Female 70-79
Homo sapiens, Enrichr library GTEx Tissues V8 2023

Set type: genes expressed above or below average in a tissue or tissue sample
Resource: https://gtexportal.org/home/

Up-regulated or higher (100):
GPC3, SOSTDC1, TMEM74B, WNT3A, FCN3, BIRC3, COL6A6, LIMCH1, PODXL, ST8SIA6, ADGRL2, IL15RA, CCL2, FMO2, HGF, HAS1, EGFL7, MACF1, HECW2, CEACAM6, GGTLC1, SLCO4A1, COL6A5, STARD8, FUT1,
BMP5, TMEM204, PCDH12, CALCRL, VEGFD, EDN1, SH2D4B, NKD2, SLFN11, KDM6B, AGER, SOCS2, RSPO4, PIEZO2, EMP2, SKIL, IL6, LTK, TBX2, TSC22D2, GALNT18, DPRX, AQP1, SOX7, C20orf202,
OVCH1, A2M, NCKAP5, MS4A15, PLEKHG1, IL12A, PHEX, ADGRG6, LAMC3, SFTA2, EDN2, HIGD1B, CCDC102B, RNF122, GPRC5A, HTR3C, CLIC2, FLT4, RGCC, TMEM100, TAL1, FOLR1, ROBO2, ADAMTS8, TCF21,
INMT, SHROOM4, PTGS2, DOCK6, WNT2, FGFR4, GPER1, SLIT2, BCL6B, ANOS1, IDO1, CDH5, VIPR1, NDNF, COX4I2, CLDN5, PALD1, TFPI, NR4A3, OR2A25, TM4SF1, PAPSS2, TBX4, HBEGF, ACVRL1
